cataract 39 multiple types
Xenopus tropicalis, Alliance of Genome Resources disease annotations

A cataract that has material basis in heterozygous mutation in the CRYGB gene on chromosome 2q34.

Identifier: DOID:0110236
Synonyms: autosomal dominant cataract 39 multiple types; autosomal dominant cataract, multiple types 2; CTRCT39
Parent terms: is a autosomal dominant disease; is a cataract
Evidence codes: IEA electronic annotation

Associated genes (44):
- cryga (crystallin gamma a gene 1): implicated via orthology, IEA based on CRYGB (Hsa)
- cryga.2 (crystallin gamma a gene 2): implicated via orthology, IEA based on CRYGB (Hsa), Crygb (Mmu)
- cryga.3 (crystallin gamma a gene 3): implicated via orthology, IEA based on CRYGB (Hsa), Crygb (Mmu)
- cryga.4 (crystallin gamma a gene 4): implicated via orthology, IEA based on CRYGB (Hsa)
- cryga.6 (crystallin gamma a gene 6): implicated via orthology, IEA based on CRYGB (Hsa), Crygb (Mmu)
- cryga.7 (crystallin gamma a gene 7): implicated via orthology, IEA based on CRYGB (Hsa), Crygb (Mmu)
- crygbl.2 (crystallin gamma B like gene 2): implicated via orthology, IEA based on CRYGB (Hsa), Crygb (Mmu)
- crygdl (crystallin gamma D like gene 1): implicated via orthology, IEA based on CRYGB (Hsa), Crygb (Mmu)
- crygdl.12 (crystallin gamma D like gene 12): implicated via orthology, IEA based on CRYGB (Hsa), Crygb (Mmu)
- crygdl.13 (crystallin gamma D like gene 13): implicated via orthology, IEA based on CRYGB (Hsa), Crygb (Mmu)
- crygdl.14 (crystallin gamma D like gene 14): implicated via orthology, IEA based on CRYGB (Hsa), Crygb (Mmu)
- crygdl.15 (crystallin gamma D like gene 15): implicated via orthology, IEA based on CRYGB (Hsa), Crygb (Mmu)
- crygdl.16 (crystallin gamma D like gene 16): implicated via orthology, IEA based on CRYGB (Hsa), Crygb (Mmu)
- crygdl.24 (crystallin gamma D like gene 24): implicated via orthology, IEA based on CRYGB (Hsa), Crygb (Mmu)
- crygdl.25 (crystallin gamma D like gene 25): implicated via orthology, IEA based on CRYGB (Hsa), Crygb (Mmu)
- crygdl.27 (crystallin gamma D like gene 27): implicated via orthology, IEA based on CRYGB (Hsa), Crygb (Mmu)
- crygdl.28 (crystallin gamma D like gene 28): implicated via orthology, IEA based on CRYGB (Hsa), Crygb (Mmu)
- crygdl.31 (crystallin gamma D like gene 31): implicated via orthology, IEA based on CRYGB (Hsa), Crygb (Mmu)
- crygdl.33 (crystallin gamma D like gene 33): implicated via orthology, IEA based on CRYGB (Hsa), Crygb (Mmu)
- crygdl.34 (crystallin gamma D like gene 34): implicated via orthology, IEA based on CRYGB (Hsa), Crygb (Mmu)
- crygdl.37 (crystallin gamma D like gene 37): implicated via orthology, IEA based on CRYGB (Hsa), Crygb (Mmu)
- crygdl.40 (crystallin gamma D like gene 40): implicated via orthology, IEA based on CRYGB (Hsa), Crygb (Mmu)
- crygdl.44 (crystallin gamma D like gene 44): implicated via orthology, IEA based on CRYGB (Hsa), Crygb (Mmu)
- crygdl.48 (crystallin gamma D like gene 48): implicated via orthology, IEA based on CRYGB (Hsa), Crygb (Mmu)
- crygdl.5 (crystallin gamma D like gene 5): implicated via orthology, IEA based on CRYGB (Hsa), Crygb (Mmu)
- crygdl.6 (crystallin gamma D like gene 6): implicated via orthology, IEA based on CRYGB (Hsa), Crygb (Mmu)
- crygdl.7 (crystallin gamma D like gene 7): implicated via orthology, IEA based on CRYGB (Hsa), Crygb (Mmu)
- crygdl.9 (crystallin gamma D like gene 9): implicated via orthology, IEA based on CRYGB (Hsa), Crygb (Mmu)
- crygdl2.2 (crystallin gamma D like 2 gene 2): implicated via orthology, IEA based on CRYGB (Hsa), Crygb (Mmu)
- LOC100490478 (gamma-crystallin-4): implicated via orthology, IEA based on CRYGB (Hsa), Crygb (Mmu)
- LOC100490647 (gamma-crystallin-4): implicated via orthology, IEA based on CRYGB (Hsa), Crygb (Mmu)
- LOC100490813 (gamma-crystallin-4): implicated via orthology, IEA based on CRYGB (Hsa), Crygb (Mmu)
- LOC100490987 (gamma-crystallin-4): implicated via orthology, IEA based on CRYGB (Hsa), Crygb (Mmu)
- LOC100492272 (gamma-crystallin-4-like): implicated via orthology, IEA based on CRYGB (Hsa), Crygb (Mmu)
- LOC101731166 (gamma-crystallin-4): implicated via orthology, IEA based on CRYGB (Hsa), Crygb (Mmu)
- LOC101731459 (gamma-crystallin-4): implicated via orthology, IEA based on CRYGB (Hsa), Crygb (Mmu)
- LOC101731560 (gamma-crystallin-4): implicated via orthology, IEA based on CRYGB (Hsa), Crygb (Mmu)
- LOC101731848 (gamma-crystallin-4): implicated via orthology, IEA based on CRYGB (Hsa), Crygb (Mmu)
- LOC108644466 (gamma-crystallin-4): implicated via orthology, IEA based on CRYGB (Hsa), Crygb (Mmu)
- LOC116406455 (gamma-crystallin-1-like): implicated via orthology, IEA based on CRYGB (Hsa), Crygb (Mmu)
- LOC116406474 (gamma-crystallin-1-like): implicated via orthology, IEA based on CRYGB (Hsa), Crygb (Mmu)
- LOC116412008 (gamma-crystallin-1-like): implicated via orthology, IEA based on CRYGB (Hsa), Crygb (Mmu)
- LOC116412112 (gamma-crystallin-1-like): implicated via orthology, IEA based on CRYGB (Hsa), Crygb (Mmu)
- LOC116412119 (gamma-crystallin-1-like): implicated via orthology, IEA based on CRYGB (Hsa), Crygb (Mmu)
